Organism: Mus musculus
Source: Enrichr library MGI Mammalian Phenotype Level 4 2024
Set type: genes associated with a phenotype
Resource: http://www.informatics.jax.org/

Genes (21):
Lmnb2 Fbxo45 Kat6b Il6st Eml1 Tubb2b Lamc1 Tuba1a Manf Lhx2 Cdk5 Elp2 Pax6 Fkrp Arhgap11a TP53BP2 Nfix Usp22 Tmem94 Lep Arx

Gene set: Abnormal Cortical Plate Morphology MP:0008439
